calcium ion import across plasma membrane
Candida parapsilosis CDC317, Gene Ontology annotations

The directed movement of calcium ions from outside of a cell, across the plasma membrane and into the cytosol.

Identifier: GO:0098703
Synonyms: calcium ion import into cell; calcium ion uptake into cell
Parent terms: is a calcium ion import; is a calcium ion transmembrane import into cytosol; is a inorganic cation import across plasma membrane; is a calcium ion import into cytosol
Aspect: biological process
Evidence codes: IEA electronic annotation

Genes annotated directly (3):
- CCH1 (Cch1p): acts upstream of or within, IEA
- FLC2 (flavin adenine dinucleotide transporter): acts upstream of or within, IEA
- MID1 (Mid1p): acts upstream of or within, IEA
